# lamin binding

Organism: Xenopus tropicalis
Source: Gene Ontology annotations
Aspect: molecular function
Evidence codes: IBA biological aspect of ancestor

Binding to lamin; any of a group of intermediate-filament proteins that form the fibrous matrix on the inner surface of the nuclear envelope.

Genes annotated directly (1):
- narf (nuclear prelamin A recognition factor): enables, IBA

Identifier: GO:0005521
Parent terms: is a protein binding
